# negative regulation of cell proliferation involved in mesonephros development (GO:2000607)

Organism: Homo sapiens
Source: miEAA, GO Annotations indirect mature

microRNAs (7):
- hsa-miR-92a-3p
- hsa-miR-132-3p
- hsa-miR-10b-5p
- hsa-miR-27a-3p
- hsa-miR-1-3p
- hsa-miR-24-3p
- hsa-miR-29b-3p
